Organism: Gallus gallus
Source: Gene Ontology annotations
Aspect: biological process
Evidence codes: IBA biological aspect of ancestor; IEA electronic annotation; ISS sequence or structural similarity

Genes annotated directly (7):
- BECN1 (beclin 1): involved in, IEA; ISS
- ANKRD27 (ankyrin repeat domain 27): involved in, IBA
- WDR91 (WD repeat domain 91): involved in, IEA; IBA; ISS
- AKTIP (AKT interacting protein): involved in, IEA; ISS
- DMXL1 (Dmx like 1): involved in, IBA
- DMXL2 (Dmx like 2): involved in, IBA
- HOOK1 (hook microtubule tethering protein 1): involved in, IEA; ISS

Genes annotated directly: involved in, IBA; IEA (4):
SNX16, PTPN23, RILP, FHIP1B

Genes annotated directly: involved in, IEA (9):
ATG14, LMTK2, HOOK3, EMP2, STX8, WDR81, SNF8, RAB7A, PIK3R4

GO term: early endosome to late endosome transport
The directed movement of substances, in membrane-bounded vesicles, from the early sorting endosomes to the late sorting endosomes.
Identifier: GO:0045022
Parent terms: is a vesicle-mediated transport between endosomal compartments
